# regulation of necroptotic process

Organism: Rattus norvegicus
Source: Gene Ontology annotations
Aspect: biological process
Evidence codes: IBA biological aspect of ancestor; IEA electronic annotation; IMP mutant phenotype; ISO sequence orthology; ISS sequence or structural similarity

Any process that modulates the rate, frequency or extent of a necroptotic process, a necrotic cell death process that results from the activation of endogenous cellular processes, such as signaling involving death domain receptors or Toll-like receptors.

Genes annotated directly (7):
- Birc2 (baculoviral IAP repeat-containing 2): involved in, IEA; ISO
- Birc3 (baculoviral IAP repeat-containing 3): involved in, IEA; ISO
- Cflar (CASP8 and FADD-like apoptosis regulator): involved in, IEA
- Cyld (CYLD lysine 63 deubiquitinase): involved in, ISO
- Fadd (Fas associated via death domain): involved in, IMP PMID:26038570
- Ripk1 (receptor interacting serine/threonine kinase 1): involved in, IEA
- Spata2 (spermatogenesis associated 2): involved in, ISS; IBA; IEA; ISO

Further genes annotated to more specific terms (29):
Adprs, Aifm1, Arhgef2, Bok, Casp2, Casp6, Casp8, Cav1, Gzmb, H19, LOC102553861, Map3k7, Mir101-2, Mir101a, Mir103a1, Mir103a2, Mir107, Mir214, Mir22, Mir221, Mutyh, Parp1, Peli1, Rbck1, Ripk3,
Rnf31, Slc25a4, Ybx3, Zbp1

Identifier: GO:0060544
Parent terms: is a regulation of programmed necrotic cell death
Regulates: regulates necroptotic process
Child terms with annotated genes: positive regulation of necroptotic process (11); negative regulation of necroptotic process (24)
